microRNA set: Pds5b
Species: Mus musculus
Database: miEAA, miRTarBase mature

microRNAs (7):
mmu-miR-129-5p mmu-miR-223-3p mmu-miR-324-3p mmu-miR-340-5p mmu-miR-34b-5p mmu-miR-758-3p mmu-miR-9-5p
